regulation of bipolar cell growth
Nakaseomyces glabratus CBS 138, Gene Ontology annotations

Any process that modulates the frequency, rate or extent of bipolar cell growth, polarized growth from both ends of a cell.

Identifier: GO:0051516
Parent terms: is a regulation of unidimensional cell growth
Regulates: regulates bipolar cell growth
Child terms with annotated genes: positive regulation of bipolar cell growth (1)
Aspect: biological process
Evidence codes: IEA electronic annotation

Genes annotated directly (1):
- VIP1 (inositol polyphosphate kinase VIP1): acts upstream of or within, IEA

Further genes annotated to more specific terms (1):
- CAGL0M11968g
